Organism: Arabidopsis thaliana
Source: AGRIS AtRegNet (part 1 of 3)

DAP-seq targets, PMID 27203113 (6438):
2-Cys Prx B, 3BETAHSD/D2, 3xHMG-box2, 5PTASE13, A/N-InvB, A/N-InvF, A7, AAE18, AAE2, AAO2, AAP3, AAP5, AAP8, AAR3, AARE, AAT, AATP1, ABAP1, ABC4, ABCA10, ABCA11, ABCA3, ABCA7, ABCA8, ABCB11,
ABCB14, ABCB19, ABCB2, ABCB20, ABCB21, ABCB3, ABCB7, ABCB9, ABCC10, ABCC11, ABCC13, ABCC15, ABCC2, ABCC6, ABCD1, ABCD2, ABCE3, ABCF1, ABCG1, ABCG10, ABCG13, ABCG15, ABCG16, ABCG18, ABCG19,
ABCG2, ABCG26, ABCG28, ABCG3, ABCG30, ABCG31, ABCG33, ABCG38, ABCG39, ABCG4, ABCG8, ABCI12, ABCI13, ABCI15, ABCI16, ABCI9, ABI3, ABO1, ABO6, ACA6, ACBP1, ACBP3, ACBP5, ACC2, ACHT1,
ACHT3, ACO2, ACOS5, ACP1, ACR3, ACS1, ACS11, ACS2, ACS4, ACS5, ACS7, ACS8, ACS9, ACT8, ACX1, ACX6, ADF11, ADF2, ADF6, ADG1, ADK, ADL6, ADPG1, ADSS, AFB2,
AFH14, AFP1, AFP2, AFR, AGC1.7, AGC2-1, AGD1, AGD8, AGF1, AGL103, AGL105, AGL18, AGL20, AGL21, AGL38, AGL41, AGL56, AGL64, AGL65, AGL79, AGL81, AGL82, AGL93, AGO2, AGO3,
AGO4, AGO5, AGO6, AGO7, AGO9, AGP1, AGP11, AGP18, AGP2, AGP20, AGP21, AGP5, AGP6, AGT2, AGY1, AHL20, AHP3, AHP4, AIM1, AIR3, AIR9, AK-HSDH I, AK-HSDH II, AKN2, AL3,
ALA1, ALB4, ALC, ALD1, ALE1, ALG10, ALMT6, ALPHA DOX2, ALS3, ALY1, ALY2, ALY3, AMR1, AMT1;2, AMT2, AMY1, AMY2, AMY3, ANAC087, ANX2, AO1, AO4, AOC4, AOP3, AOR,
AOX1C, AP19, AP3, AP4.3A, APC6, APG9, APK, APK2A, APL, APO3, APRL5, APRR2, APS2, APT3, APT5, APX3, APX6, APY2, AR401, ARA12, ARABIDILLO-1, ARASP, ARCK1, ARD3, ARF1,
ARF14, ARF16, ARF2, ARF22, ARFA1D, ARGAH2, ARI12, ARI16, ARI5, ARI6, ARI8, ARL1, ARO1, ARO3, ARO4, ARP, ARP1, ARP7, ARPC1A, ARPC1B, ARPC3, ArRABA1h, ARV1, ARV2, ASA1,
ASE1, ASG1, ASG4, ASG7, ASL1, AST91, ASY2, AT-HSFB2B, AT-IE, AT1G01080, AT1G01130, AT1G01150, AT1G01240, AT1G01320, AT1G01390, AT1G01710, AT1G01725, AT1G01980, AT1G02020, AT1G02080, AT1G02290, AT1G02330, AT1G02540, AT1G02630, AT1G02760,
AT1G02990, AT1G03010, AT1G03320, AT1G03390, AT1G03440, AT1G03520, AT1G03640, AT1G03650, AT1G03670, AT1G04150, AT1G04200, AT1G04230, AT1G04290, AT1G04350, AT1G04380, AT1G04390, AT1G04457, AT1G04500, AT1G04645, AT1G04670, AT1G04680, AT1G04770, AT1G04810, AT1G04890, AT1G04910,
AT1G05020, AT1G05060, AT1G05061, AT1G05170, AT1G05240, AT1G05270, AT1G05330, AT1G05577, AT1G05785, AT1G05930, AT1G05950, AT1G06000, AT1G06020, AT1G06070, AT1G06148, AT1G06170, AT1G06420, AT1G06440, AT1G06560, AT1G06580, AT1G06645, AT1G06750, AT1G06840, AT1G06860, AT1G07050,
AT1G07120, AT1G07160, AT1G07190, AT1G07440, AT1G07460, AT1G07500, AT1G07520, AT1G07728, AT1G07860, AT1G07920, AT1G08005, AT1G08040, AT1G08125, AT1G08310, AT1G08400, AT1G08735, AT1G08790, AT1G09010, AT1G09060, AT1G09170, AT1G09190, AT1G09370, AT1G09400, AT1G09410, AT1G09645,
AT1G09660, AT1G09750, AT1G09794, AT1G09800, AT1G09812, AT1G09870, AT1G09880, AT1G09890, AT1G10140, AT1G10220, AT1G10330, AT1G10340, AT1G10380, AT1G10385, AT1G10419, AT1G10455, AT1G10586, AT1G10610, AT1G10640, AT1G10720, AT1G10730, AT1G10750, AT1G10890, AT1G11050, AT1G11070,
AT1G11090, AT1G11100, AT1G11110, AT1G11160, AT1G11170, AT1G11280, AT1G11330, AT1G11340, AT1G11480, AT1G11482, AT1G11608, AT1G11690, AT1G11850, AT1G11860, AT1G11905, AT1G11915, AT1G11940, AT1G12020, AT1G12230, AT1G12244, AT1G12460, AT1G12540, AT1G12570, AT1G12590, AT1G12672,
AT1G12790, AT1G12855, AT1G12870, AT1G12938, AT1G13145, AT1G13195, AT1G13200, AT1G13230, AT1G13310, AT1G13470, AT1G13480, AT1G13485, AT1G13630, AT1G13670, AT1G13920, AT1G13990, AT1G14160, AT1G14200, AT1G14210, AT1G14225, AT1G14230, AT1G14260, AT1G14270, AT1G14390, AT1G14500,
AT1G14650, AT1G14688, AT1G14710, AT1G14780, AT1G15125, AT1G15130, AT1G15240, AT1G15280, AT1G15290, AT1G15410, AT1G15450, AT1G15730, AT1G15772, AT1G15860, AT1G15890, AT1G15900, AT1G15970, AT1G16080, AT1G16220, AT1G16225, AT1G16270, AT1G16320, AT1G16500, AT1G16600, AT1G16670,
AT1G16680, AT1G16740, AT1G16750, AT1G16760, AT1G16770, AT1G16950, AT1G17010, AT1G17160, AT1G17270, AT1G17340, AT1G17345, AT1G17360, AT1G17400, AT1G17410, AT1G17495, AT1G17500, AT1G17620, AT1G17780, AT1G17790, AT1G17850, AT1G17910, AT1G17960, AT1G18060, AT1G18180, AT1G18191,
AT1G18360, AT1G18485, AT1G18490, AT1G18700, AT1G18810, AT1G18900, AT1G18960, AT1G18980, AT1G19010, AT1G19160, AT1G19200, AT1G19260, AT1G19290, AT1G19390, AT1G19410, AT1G19560, AT1G19650, AT1G19720, AT1G19810, AT1G19830, AT1G19835, AT1G19968, AT1G20060, AT1G20270, AT1G20360,
AT1G20490, AT1G20500, AT1G20530, AT1G20735, AT1G20740, AT1G20750, AT1G20790, AT1G20800, AT1G20810, AT1G21070, AT1G21160, AT1G21220, AT1G21330, AT1G21340, AT1G21350, AT1G21470, AT1G21480, AT1G21500, AT1G21510, AT1G21520, AT1G21525, AT1G21528, AT1G21530, AT1G21560, AT1G21580,
AT1G21590, AT1G21660, AT1G21670, AT1G21695, AT1G21730, AT1G21810, AT1G21835, AT1G21925, AT1G21990, AT1G22060, AT1G22080, AT1G22120, AT1G22160, AT1G22230, AT1G22250, AT1G22290, AT1G22430, AT1G22470, AT1G22490, AT1G22510, AT1G22540, AT1G22570, AT1G22580, AT1G22600, AT1G22610,
AT1G22670, AT1G22700, AT1G22810, AT1G22930, AT1G23000, AT1G23037, AT1G23040, AT1G23149, AT1G23150, AT1G23180, AT1G23205, AT1G23230, AT1G23270, AT1G23410, AT1G23450, AT1G23510, AT1G23560, AT1G23600, AT1G23620, AT1G23680, AT1G23690, AT1G23770, AT1G23830, AT1G23840, AT1G23910,
AT1G24062, AT1G24160, AT1G24212, AT1G24230, AT1G24267, AT1G24388, AT1G24430, AT1G24575, AT1G24580, AT1G24640, AT1G24657, AT1G25240, AT1G25370, AT1G25390, AT1G25520, AT1G25570, AT1G25682, AT1G26140, AT1G26180, AT1G26190, AT1G26200, AT1G26320, AT1G26410, AT1G26450, AT1G26500,
AT1G26660, AT1G26710, AT1G26730, AT1G26790, AT1G26800, AT1G26970, AT1G26990, AT1G27030, AT1G27160, AT1G27260, AT1G27270, AT1G27285, AT1G27300, AT1G27595, AT1G27610, AT1G27660, AT1G27710, AT1G27850, AT1G27890, AT1G27930, AT1G28020, AT1G28090, AT1G28100, AT1G28120, AT1G28180,
AT1G28281, AT1G28323, AT1G28390, AT1G28570, AT1G28580, AT1G28600, AT1G28610, AT1G28620, AT1G28640, AT1G28650, AT1G28680, AT1G28720, AT1G28990, AT1G29010, AT1G29025, AT1G29090, AT1G29100, AT1G29160, AT1G29200, AT1G29220, AT1G29290, AT1G29418, AT1G29450, AT1G29460, AT1G29465,
AT1G29500, AT1G29560, AT1G29660, AT1G29710, AT1G29715, AT1G29730, AT1G29740, AT1G29800, AT1G29950, AT1G30016, AT1G30050, AT1G30080, AT1G30150, AT1G30180, AT1G30190, AT1G30282, AT1G30470, AT1G30590, AT1G30600, AT1G30660, AT1G30690, AT1G30750, AT1G30755, AT1G30790, AT1G30820,
AT1G30830, AT1G30845, AT1G30860, AT1G30940, AT1G30945, AT1G31050, AT1G31150, AT1G31220, AT1G31258, AT1G31300, AT1G31310, AT1G31319, AT1G31430, AT1G31485, AT1G31490, AT1G31520, AT1G31530, AT1G31550, AT1G31670, AT1G31850, AT1G31935, AT1G31940, AT1G31950, AT1G32045, AT1G32120,
AT1G32140, AT1G32160, AT1G32172, AT1G32337, AT1G32460, AT1G32700, AT1G32740, AT1G32780, AT1G32880, AT1G32890, AT1G32910, AT1G32970, AT1G32980, AT1G33050, AT1G33100, AT1G33120, AT1G33230, AT1G33265, AT1G33270, AT1G33290, AT1G33320, AT1G33340, AT1G33380, AT1G33420, AT1G33500,
AT1G33590, AT1G33600, AT1G33700, AT1G33710, AT1G33750, AT1G33813, AT1G33817, AT1G33820, AT1G33840, AT1G33950, AT1G34030, AT1G34050, AT1G34100, AT1G34220, AT1G34320, AT1G34360, AT1G34630, AT1G34660, AT1G34680, AT1G34740, AT1G35110, AT1G35120, AT1G35210, AT1G35220, AT1G35330,
AT1G35350, AT1G35360, AT1G35365, AT1G35430, AT1G35535, AT1G35570, AT1G35614, AT1G35625, AT1G35660, AT1G35735, AT1G35740, AT1G35780, AT1G35790, AT1G35820, AT1G35870, AT1G36060, AT1G36070, AT1G36105, AT1G36110, AT1G36220, AT1G36320, AT1G36360, AT1G36420, AT1G36440, AT1G36620,
AT1G36730, AT1G36732, AT1G36770, AT1G36936, AT1G36970, AT1G36980, AT1G37007, AT1G37030, AT1G37035, AT1G37057, AT1G37080, AT1G37113, AT1G37120, AT1G37603, AT1G40099, AT1G41760, AT1G41850, AT1G41860, AT1G41870, AT1G42120, AT1G42350, AT1G42400, AT1G42480, AT1G42570, AT1G42703,
AT1G42924, AT1G42980, AT1G43020, AT1G43030, AT1G43040, AT1G43140, AT1G43145, AT1G43150, AT1G43570, AT1G43575, AT1G43580, AT1G43630, AT1G43675, AT1G43715, AT1G43765, AT1G43775, AT1G43781, AT1G43785, AT1G43835, AT1G43883, AT1G43900, AT1G43920, AT1G44050, AT1G44080, AT1G44094,
AT1G44125, AT1G44130, AT1G44160, AT1G44414, AT1G44478, AT1G44608, AT1G44707, AT1G44830, AT1G45063, AT1G45120, AT1G45150, AT1G45238, AT1G45248, AT1G45760, AT1G46840, AT1G46912, AT1G47265, AT1G47300, AT1G47317, AT1G47320, AT1G47485, AT1G47520, AT1G47530, AT1G47570, AT1G47680,
AT1G47740, AT1G47765, AT1G47780, AT1G47885, AT1G47970, AT1G48080, AT1G48090, AT1G48120, AT1G48220, AT1G48360, AT1G48400, AT1G48422, AT1G48440, AT1G48490, AT1G48590, AT1G48610, AT1G48625, AT1G48730, AT1G48745, AT1G48810, AT1G48870, AT1G49020, AT1G49032, AT1G49050, AT1G49100,
AT1G49200, AT1G49250, AT1G49260, AT1G49350, AT1G49390, AT1G49450, AT1G49470, AT1G49560, AT1G49690, AT1G49750, AT1G49790, AT1G49980, AT1G49990, AT1G50020, AT1G50080, AT1G50100, AT1G50130, AT1G50140, AT1G50210, AT1G50280, AT1G50330, AT1G50380, AT1G50390, AT1G50590, AT1G50630,
AT1G50730, AT1G50732, AT1G50790, AT1G50830, AT1G50880, AT1G50930, AT1G50954, AT1G50970, AT1G51130, AT1G51160, AT1G51210, AT1G51230, AT1G51300, AT1G51402, AT1G51440, AT1G51620, AT1G51670, AT1G51790, AT1G51802, AT1G51805, AT1G51810, AT1G51830, AT1G51860, AT1G51900, AT1G51990,
AT1G52060, AT1G52190, AT1G52191, AT1G52315, AT1G52320, AT1G52325, AT1G52370, AT1G52415, AT1G52470, AT1G52540, AT1G52565, AT1G52620, AT1G52660, AT1G52680, AT1G52696, AT1G52750, AT1G52780, AT1G52790, AT1G52820, AT1G53030, AT1G53050, AT1G53100, AT1G53120, AT1G53200, AT1G53220,
AT1G53330, AT1G53350, AT1G53440, AT1G53450, AT1G53460, AT1G53543, AT1G53550, AT1G53625, AT1G53660, AT1G53690, AT1G53810, AT1G53815, AT1G53930, AT1G53935, AT1G53980, AT1G54035, AT1G54070, AT1G54217, AT1G54280, AT1G54320, AT1G54445, AT1G54550, AT1G54600, AT1G54730, AT1G54750,
AT1G54850, AT1G54905, AT1G55030, AT1G55040, AT1G55175, AT1G55205, AT1G55240, AT1G55290, AT1G55450, AT1G55475, AT1G55550, AT1G55615, AT1G55700, AT1G55760, AT1G55770, AT1G55820, AT1G56020, AT1G56030, AT1G56040, AT1G56080, AT1G56100, AT1G56165, AT1G56210, AT1G56400, AT1G56415,
AT1G56423, AT1G56490, AT1G56520, AT1G56612, AT1G56620, AT1G56630, AT1G56670, AT1G56710, AT1G56720, AT1G57565, AT1G57580, AT1G57690, AT1G57720, AT1G57860, AT1G58007, AT1G58040, AT1G58070, AT1G58120, AT1G58122, AT1G58170, AT1G58235, AT1G58245, AT1G58248, AT1G58410, AT1G58602,
AT1G58643, AT1G59453, AT1G59550, AT1G59675, AT1G59690, AT1G59800, AT1G59850, AT1G59860, AT1G59880, AT1G59950, AT1G60020, AT1G60060, AT1G60240, AT1G60330, AT1G60420, AT1G60460, AT1G60560, AT1G60720, AT1G60750, AT1G60890, AT1G61050, AT1G61060, AT1G61090, AT1G61150, AT1G61260,
AT1G61330, AT1G61360, AT1G61460, AT1G61475, AT1G61500, AT1G61540, AT1G61550, AT1G61575, AT1G61590, AT1G61600, AT1G61610, AT1G61650, AT1G61710, AT1G61770, AT1G61970, AT1G62010, AT1G62170, AT1G62290, AT1G62320, AT1G62333, AT1G62500, AT1G62550, AT1G62680, AT1G62780, AT1G62820,
AT1G62840, AT1G62920, AT1G62935, AT1G62950, AT1G63010, AT1G63060, AT1G63130, AT1G63170, AT1G63200, AT1G63210, AT1G63280, AT1G63340, AT1G63570, AT1G63600, AT1G63630, AT1G63640, AT1G63770, AT1G63870, AT1G63880, AT1G63960, AT1G63980, AT1G64065, AT1G64107, AT1G64150, AT1G64270,
AT1G64290, AT1G64330, AT1G64355, AT1G64560, AT1G64572, AT1G64580, AT1G64600, AT1G64625, AT1G64880, AT1G64920, AT1G65032, AT1G65120, AT1G65160, AT1G65170, AT1G65180, AT1G65295, AT1G65342, AT1G65481, AT1G65490, AT1G65570, AT1G65780, AT1G65810, AT1G65920, AT1G66010, AT1G66060,
AT1G66090, AT1G66110, AT1G66180, AT1G66210, AT1G66220, AT1G66235, AT1G66260, AT1G66300, AT1G66430, AT1G66440, AT1G66460, AT1G66540, AT1G66780, AT1G66800, AT1G66810, AT1G66820, AT1G66830, AT1G66852, AT1G66855, AT1G66860, AT1G66870, AT1G66900, AT1G66910, AT1G66920, AT1G66930,
AT1G66940, AT1G66990, AT1G67000, AT1G67020, AT1G67120, AT1G67240, AT1G67310, AT1G67340, AT1G67365, AT1G67390, AT1G67460, AT1G67470, AT1G67520, AT1G67540, AT1G67570, AT1G67635, AT1G67640, AT1G67645, AT1G67700, AT1G67760, AT1G67820, AT1G67850, AT1G67856, AT1G67900, AT1G67930,
AT1G68220, AT1G68230, AT1G68240, AT1G68250, AT1G68260, AT1G68350, AT1G68430, AT1G68568, AT1G68570, AT1G68620, AT1G68680, AT1G68700, AT1G68780, AT1G68810, AT1G68820, AT1G68850, AT1G68970, AT1G69020, AT1G69070, AT1G69080, AT1G69100, AT1G69110, AT1G69130, AT1G69190, AT1G69360,
AT1G69430, AT1G69460, AT1G69510, AT1G69523, AT1G69526, AT1G69550, AT1G69572, AT1G69590, AT1G69790, AT1G69890, AT1G69990, AT1G70120, AT1G70250, AT1G70360, AT1G70380, AT1G70400, AT1G70420, AT1G70430, AT1G70480, AT1G70500, AT1G70600, AT1G70640, AT1G70750, AT1G70970, AT1G71000,
AT1G71140, AT1G71210, AT1G71360, AT1G71370, AT1G71850, AT1G72180, AT1G72270, AT1G72340, AT1G72410, AT1G72430, AT1G72460, AT1G72480, AT1G72540, AT1G72550, AT1G72620, AT1G72640, AT1G72690, AT1G72900, AT1G72910, AT1G73110, AT1G73160, AT1G73210, AT1G73320, AT1G73350, AT1G73400,
AT1G73430, AT1G73440, AT1G73480, AT1G73490, AT1G73530, AT1G73655, AT1G73700, AT1G73760, AT1G73950, AT1G74010, AT1G74150, AT1G74220, AT1G74370, AT1G74458, AT1G74470, AT1G74680, AT1G74750, AT1G74770, AT1G74800, AT1G74820, AT1G74870, AT1G74940, AT1G75180, AT1G75260, AT1G75295,
AT1G75360, AT1G75460, AT1G75530, AT1G75600, AT1G75720, AT1G75770, AT1G75810, AT1G76050, AT1G76120, AT1G76190, AT1G76210, AT1G76370, AT1G76400, AT1G76460, AT1G76520, AT1G76580, AT1G76590, AT1G76600, AT1G76705, AT1G76800, AT1G76830, AT1G76870, AT1G76892, AT1G76940, AT1G76980,
AT1G77020, AT1G77030, AT1G77095, AT1G77145, AT1G77200, AT1G77230, AT1G77260, AT1G77460, AT1G77600, AT1G77640, AT1G77660, AT1G77810, AT1G77930, AT1G77932, AT1G78020, AT1G78030, AT1G78095, AT1G78210, AT1G78400, AT1G78480, AT1G78500, AT1G78520, AT1G78640, AT1G78720, AT1G78750,
AT1G78910, AT1G78940, AT1G78990, AT1G79030, AT1G79080, AT1G79150, AT1G79160, AT1G79240, AT1G79620, AT1G79740, AT1G80170, AT1G80280, AT1G80450, AT1G80470, AT1G80530, AT1G80540, AT1G80570, AT1G80580, AT1G80620, AT1G80745, AT1G80865, AT1G80870, AT1G80950, AT2G01023, AT2G01275,
AT2G01370, AT2G01372, AT2G01440, AT2G01550, AT2G01560, AT2G01640, AT2G01667, AT2G01780, AT2G01790, AT2G01810, AT2G01840, AT2G01900, AT2G01920, AT2G01970, AT2G02050, AT2G02430, AT2G02570, AT2G02660, AT2G02720, AT2G02780, AT2G02830, AT2G02900, AT2G03200, AT2G03350, AT2G03460,
AT2G03490, AT2G03500, AT2G03505, AT2G03540, AT2G03550, AT2G03610, AT2G03630, AT2G03740, AT2G03750, AT2G03950, AT2G03970, AT2G03972, AT2G03980, AT2G04039, AT2G04047, AT2G04080, AT2G04220, AT2G04290, AT2G04340, AT2G04360, AT2G04380, AT2G04400, AT2G04510, AT2G04515, AT2G04520,
AT2G04590, AT2G04790, AT2G04800, AT2G04810, AT2G04820, AT2G04900, AT2G04920, AT2G04940, AT2G05030, AT2G05040, AT2G05060, AT2G05082, AT2G05087, AT2G05120, AT2G05260, AT2G05320, AT2G05340, AT2G05350, AT2G05360, AT2G05420, AT2G05430, AT2G05600, AT2G05610, AT2G05642, AT2G05647,
AT2G05753, AT2G05760, AT2G05812, AT2G05920, AT2G05960, AT2G05980, AT2G05985, AT2G06260, AT2G06500, AT2G06540, AT2G06560, AT2G06570, AT2G06640, AT2G06780, AT2G06822, AT2G06910, AT2G06920, AT2G06950, AT2G06980, AT2G07020, AT2G07213, AT2G07420, AT2G07440, AT2G07520, AT2G07550,
AT2G07570, AT2G07590, AT2G07700, AT2G07716, AT2G07811, AT2G08986, AT2G09860, AT2G10253, AT2G10265, AT2G10300, AT2G10430, AT2G10450, AT2G10530, AT2G10589, AT2G10710, AT2G10790, AT2G10810, AT2G10830, AT2G10840, AT2G10895, AT2G10921, AT2G10990, AT2G11190, AT2G11235, AT2G11240,
AT2G11290, AT2G11345, AT2G11350, AT2G11600, AT2G11950, AT2G12040, AT2G12320, AT2G12380, AT2G12462, AT2G12470, AT2G12590, AT2G12640, AT2G13080, AT2G13090, AT2G13110, AT2G13115, AT2G13125, AT2G13146, AT2G13170, AT2G13274, AT2G13542, AT2G13590, AT2G13700, AT2G13706, AT2G13920,
AT2G13940, AT2G14060, AT2G14090, AT2G14095, AT2G14160, AT2G14190, AT2G14200, AT2G14290, AT2G14370, AT2G14500, AT2G14520, AT2G14535, AT2G14570, AT2G14590, AT2G14605, AT2G14690, AT2G14730, AT2G14760, AT2G14835, AT2G14930, AT2G14990, AT2G15029, AT2G15110, AT2G15160, AT2G15260,
AT2G15270, AT2G15380, AT2G15500, AT2G15640, AT2G15670, AT2G15740, AT2G15760, AT2G15765, AT2G15815, AT2G15830, AT2G15840, AT2G15850, AT2G15900, AT2G15910, AT2G16018, AT2G16050, AT2G16210, AT2G16245, AT2G16310, AT2G16360, AT2G16380, AT2G16420, AT2G16710, AT2G16730, AT2G16760,
AT2G16810, AT2G16840, AT2G16880, AT2G16990, AT2G17064, AT2G17160, AT2G17170, AT2G17190, AT2G17210, AT2G17442, AT2G17490, AT2G17500, AT2G17580, AT2G17670, AT2G17680, AT2G17695, AT2G17723, AT2G17740, AT2G17760, AT2G17920, AT2G17940, AT2G18140, AT2G18150, AT2G18162, AT2G18190,
AT2G18193, AT2G18480, AT2G18490, AT2G18530, AT2G18690, AT2G18890, AT2G18900, AT2G18970, AT2G19100, AT2G19180, AT2G19200, AT2G19210, AT2G19290, AT2G19340, AT2G19385, AT2G19410, AT2G19460, AT2G19530, AT2G19582, AT2G19660, AT2G19700, AT2G19750, AT2G19796, AT2G19803, AT2G19825,
AT2G19870, AT2G19893, AT2G20030, AT2G20050, AT2G20070, AT2G20170, AT2G20350, AT2G20410, AT2G20420, AT2G20500, AT2G20625, AT2G20670, AT2G20690, AT2G20720, AT2G20724, AT2G20921, AT2G20970, AT2G21172, AT2G21200, AT2G21210, AT2G21230, AT2G21290, AT2G21430, AT2G21550, AT2G21570,
AT2G21630, AT2G21640, AT2G21780, AT2G21905, AT2G21930, AT2G22030, AT2G22210, AT2G22360, AT2G22400, AT2G22520, AT2G22790, AT2G22821, AT2G22960, AT2G23040, AT2G23093, AT2G23110, AT2G23270, AT2G23370, AT2G23390, AT2G23400, AT2G23440, AT2G23680, AT2G23700, AT2G23710, AT2G23834,
AT2G23860, AT2G24040, AT2G24060, AT2G24110, AT2G24130, AT2G24140, AT2G24160, AT2G24250, AT2G24255, AT2G24285, AT2G24300, AT2G24310, AT2G24320, AT2G24340, AT2G24360, AT2G24370, AT2G24460, AT2G24480, AT2G24560, AT2G24680, AT2G24700, AT2G24750, AT2G24760, AT2G24761, AT2G24791,
AT2G24800, AT2G25040, AT2G25130, AT2G25185, AT2G25220, AT2G25250, AT2G25310, AT2G25355, AT2G25360, AT2G25380, AT2G25409, AT2G25430, AT2G25500, AT2G25560, AT2G25605, AT2G25690, AT2G25697, AT2G25730, AT2G25760, AT2G25790, AT2G25975, AT2G25990, AT2G26160, AT2G26230, AT2G26440,
AT2G26450, AT2G26600, AT2G26680, AT2G26692, AT2G26695, AT2G26730, AT2G26790, AT2G26850, AT2G26865, AT2G27060, AT2G27140, AT2G27180, AT2G27280, AT2G27410, AT2G27430, AT2G27505, AT2G27540, AT2G27680, AT2G27720, AT2G27730, AT2G27770, AT2G27775, AT2G27900, AT2G27930, AT2G28020,
AT2G28040, AT2G28085, AT2G28090, AT2G28105, AT2G28120, AT2G28200, AT2G28270, AT2G28280, AT2G28315, AT2G28426, AT2G28490, AT2G28570, AT2G28580, AT2G28690, AT2G28720, AT2G28780, AT2G28790, AT2G28810, AT2G28870, AT2G28920, AT2G28940, AT2G28960, AT2G28970, AT2G29010, AT2G29020,
AT2G29040, AT2G29060, AT2G29180, AT2G29220, AT2G29250, AT2G29300, AT2G29320, AT2G29620, AT2G29628, AT2G29810, AT2G29820, AT2G29930, AT2G29995, AT2G30050, AT2G30060, AT2G30090, AT2G30115, AT2G30190, AT2G30220, AT2G30310, AT2G30320, AT2G30380, AT2G30540, AT2G30630, AT2G30695,
AT2G30730, AT2G30810, AT2G30930, AT2G30942, AT2G31018, AT2G31035, AT2G31050, AT2G31100, AT2G31110, AT2G31130, AT2G31440, AT2G31520, AT2G31560, AT2G31620, AT2G31850, AT2G31902, AT2G31920, AT2G32020, AT2G32130, AT2G32140, AT2G32150, AT2G32350, AT2G32360, AT2G32500, AT2G32550,
AT2G32630, AT2G32640, AT2G32750, AT2G32760, AT2G32795, AT2G32820, AT2G32970, AT2G33090, AT2G33200, AT2G33280, AT2G33300, AT2G33320, AT2G33420, AT2G33430, AT2G33490, AT2G33796, AT2G33847, AT2G33855, AT2G34020, AT2G34080, AT2G34150, AT2G34170, AT2G34200, AT2G34330, AT2G34355,
AT2G34360, AT2G34380, AT2G34540, AT2G34610, AT2G34655, AT2G34670, AT2G34700, AT2G34910, AT2G34990, AT2G35130, AT2G35170, AT2G35260, AT2G35420, AT2G35430, AT2G35470, AT2G35480, AT2G35570, AT2G35615, AT2G35640, AT2G35910, AT2G36300, AT2G36600, AT2G36650, AT2G36690, AT2G36700,
AT2G36810, AT2G36815, AT2G36920, AT2G37120, AT2G37220, AT2G37370, AT2G37440, AT2G37470, AT2G37478, AT2G37480, AT2G37580, AT2G37690, AT2G37700, AT2G37800, AT2G37840, AT2G37950, AT2G38150, AT2G38240, AT2G38250, AT2G38350, AT2G38365, AT2G38510, AT2G38660, AT2G38730, AT2G38830,
AT2G38900, AT2G39000, AT2G39130, AT2G39210, AT2G39320, AT2G39360, AT2G39410, AT2G39440, AT2G39690, AT2G39782, AT2G39790, AT2G39850, AT2G39860, AT2G39870, AT2G39920, AT2G39980, AT2G40116, AT2G40120, AT2G40130, AT2G40240, AT2G40260, AT2G40270, AT2G40350, AT2G40390, AT2G40400,
AT2G40560, AT2G40680, AT2G40765, AT2G40802, AT2G40820, AT2G40860, AT2G40910, AT2G41020, AT2G41040, AT2G41225, AT2G41250, AT2G41360, AT2G41415, AT2G41445, AT2G41470, AT2G41473, AT2G41480, AT2G41620, AT2G41670, AT2G41750, AT2G41790, AT2G41800, AT2G41830, AT2G41960, AT2G41970,
AT2G42190, AT2G42290, AT2G42320, AT2G42365, AT2G42460, AT2G42470, AT2G42480, AT2G42835, AT2G42980, AT2G42990, AT2G43120, AT2G43220, AT2G43255, AT2G43260, AT2G43261, AT2G43270, AT2G43340, AT2G43375, AT2G43445, AT2G43500, AT2G43600, AT2G43730, AT2G43865, AT2G43960, AT2G43990,
AT2G44000, AT2G44090, AT2G44140, AT2G44230, AT2G44260, AT2G44370, AT2G44380, AT2G44580, AT2G44780, AT2G44820, AT2G44830, AT2G44925, AT2G44930, AT2G45020, AT2G45120, AT2G45220, AT2G45340, AT2G45412, AT2G45530, AT2G45630, AT2G45695, AT2G45730, AT2G45750, AT2G45850, AT2G45870

Transcription factor: NAC005 (AT1G02250)
